atrophy/degeneration affecting the central nervous system
Homo sapiens, Harmonizome dataset HPO Gene-Disease Associations

Link: http://compbio.charite.de/hpoweb/showterm?id=HP:0007367
Set type: phenotype
Association: gene-phenotype associations by mapping disease genes to disease phenotypes
Measurement: association by data aggregation

Genes (317):
ELN, CTSD, RNASEH2B, GFM1, MAP2K1, CDH23, SERPINI1, ERCC6, MAPT, DNAJC5, IFIH1, RMND1, TBC1D24, NIPBL, TYROBP, KDM6A, PLP1, UBQLN2, SLC52A2, MT-TQ, MFSD8, HDAC8, ROGDI, MT-TS2, HNF1B,
AP1S2, NOTCH3, GRN, MT-CO3, CSF1R, ALG1, IGHMBP2, PRNP, PIGT, LHX1, AIMP1, MT-ND5, GBA1, PNPLA6, GUSB, DPYD, SLC17A5, PSAP, BRAT1, NAA10, PEX19, CLIP2, ADSL, NPC1, STAMBP,
GLB1, HARS2, CYP27A1, COL18A1, FADD, MT-TH, SCN1A, DHFR, NFIX, LYST, FIG4, PCNA, RNASEH2A, TBL2, PLA2G6, PQBP1, SEPSECS, MBTPS2, TREM2, TK2, RAD21, ZNF335, BSCL2, AARS2, C9orf72,
CHCHD10, TERT, PUF60, POLR3A, SPG11, ERCC2, SLC25A15, MAP2K2, TFG, UBA1, SLC9A6, COG5, PDZD7, MEF2C, ALS2, FH, CTNS, MT-TL1, CCT5, MYO5A, RAB23, KCNAB2, SNRPN, GJC2, FARS2,
GABRD, FUCA1, PGAP2, DNMT1, COG4, SLC52A3, MT-CO1, SMC3, SMC1A, PSEN1, ELOVL4, USH1C, QARS, VRK1, BTD, SETBP1, PRDM16, CTDP1, TTC19, NIPA1, DOLK, FBXL4, DOCK6, HTT, RAB3GAP1,
WDR81, RTEL1, EXOSC3, TECPR2, CISD2, IDUA, PCCB, TMCO1, PEX7, TWNK, AGA, ASAH1, RAB3GAP2, BMP4, SLC33A1, MATR3, BCAP31, SPAST, UCHL1, PIGL, MOCS1, TUBGCP6, FUS, YWHAE, SKI,
GTF2I, ACY1, ADK, STXBP1, MMADHC, HRAS, MOGS, CDKL5, RAB18, SUCLA2, GLUL, MUC1, PCDH15, VPS13A, GNAO1, CIB2, TREX1, SLC2A3, WASHC5, LIMK1, SPG7, ABCD4, MT-ND6, RNF216, PGAP1,
KCNT1, ATL1, VTI1A, WDR45, NDE1, PDHA1, SMN1, MOCS2, TBP, ATP8A2, LARS2, KIFBP, HIC1, ALDH7A1, ADGRV1, PCCA, MYO7A, MTRR, PFN1, ABCD1, NAGA, SUCLG1, SERAC1, RPS6KA3, TBC1D20,
EPG5, TMEM70, CHMP2B, KANK1, GALC, SLC39A4, AP4E1, PCK1, PANK2, SHANK3, MT-TF, FOLR1, OCA2, LYRM7, CLP1, MTR, B3GLCT, CTSF, OCLN, DKC1, NDP, CLN8, PAFAH1B1, ALG3, ZC4H2,
MVK, ARX, LMNB1, BAZ1B, GNAQ, AUH, SLC25A22, PDYN, ASXL1, BCS1L, HEPACAM, MT-ND1, MECP2, SOD1, KCTD7, CYFIP1, MED17, DMPK, RARS2, DYRK1A, MT-CO2, TSEN54, USH1G, WFS1, ATRX,
VAPB, ST3GAL5, OPHN1, PIGA, ASPA, GTF2IRD1, B4GALNT1, KRAS, CLPP, IDS, NSDHL, MT-TS1, HSD17B4, RUNX2, KMT2D, CLN5, ACTG1, ATP10A, COQ9, RFC2, CLN3, ACTB, EHMT1, SCO2, IKBKG,
SLC35A2, FMR1, ERCC5, NEXMIF, ZBTB20, L2HGDH, MT-TW, MT-ND4, PPT1, AMPD2, PPP2R2B, VCP, VPS53, BRAF, ERCC1, POMT2, KIF7, NBN, ERCC4, SETX, SC5D, TINF2, MARS2, TPP1, USH2A,
UBE3A, MMACHC, DGUOK, TCTN3, WHRN, SLC35C1, CASK, IBA57, GLYCTK, MPLKIP, SLC2A1, GBA2, ERCC8, ACO2, POLG, CLN6, SUMF1
